# transepithelial chloride transport

Organism: Homo sapiens
Source: Gene Ontology annotations
Aspect: biological process
Evidence codes: IBA biological aspect of ancestor; IDA direct assay; IEA electronic annotation; IMP mutant phenotype; ISS sequence or structural similarity; TAS traceable author statement

The directed movement of chloride ions from one side of an epithelium to the other.

Genes annotated directly (8):
- BEST1 (bestrophin 1): involved in, IDA PMID:17003041
- CLCN7 (Cl-/H+ antiporter 7): involved in, IDA PMID:32851177; IBA
- CLCNKA (chloride voltage-gated channel Ka): involved in, TAS PMID:8041726
- CLCNKB (chloride voltage-gated channel Kb): involved in, TAS PMID:8041726
- OSTM1 (osteoclastogenesis associated transmembrane protein 1): involved in, IDA PMID:32851177
- P2RY4 (pyrimidinergic receptor P2Y4): involved in, IEA
- SLC12A2 (solute carrier family 12 member 2): involved in, IDA PMID:12946942
- SLC26A6 (solute carrier family 26 member 6): involved in, IMP PMID:20501439; ISS

Complexes and other annotated entities (1):
- CLCN7-OSTM1 chloride channel complex: involved in, IDA PMID:32851177

Identifier: GO:0030321
Parent terms: is a chloride transport; is a transepithelial transport
